Organism: Homo sapiens
Source: Harmonizome dataset DISEASES Text-mining Gene-Disease Association Evidence Scores
Set type: disease
Association: gene-disease associations from automated text-mining of biomedical literature
Measurement: association by text-mining

Genes (24):
- OTOP1 (otopetrin 1)
- HHLA1 (HHLA1 neighbor of OC90)
- CBLN1 (cerebellin 1 precursor)
- SH3RF1 (SH3 domain containing ring finger 1)
- FBXO2 (F-box protein 2)
- OCM2 (oncomodulin 2)
- OCM (oncomodulin)
- FBXW2 (F-box and WD repeat domain containing 2)
- RGS5 (regulator of G protein signaling 5)
- EN1 (engrailed homeobox 1)
- KCNJ13 (potassium inwardly rectifying channel subfamily J member 13)
- HPN (hepsin)
- ARHGEF1 (Rho guanine nucleotide exchange factor 1)
- PRSS21 (serine protease 21)
- ASPSCR1 (ASPSCR1 tether for SLC2A4, UBX domain containing)
- NDUFS7 (NADH:ubiquinone oxidoreductase core subunit S7)
- MPZ (myelin protein zero)
- PIDD1 (p53-induced death domain protein 1)
- LRP5 (LDL receptor related protein 5)
- FLNA (filamin A)
- CETP (cholesteryl ester transfer protein)
- F11R (F11 receptor)
- BCR (BCR activator of RhoGEF and GTPase)
- VCAM1 (vascular cell adhesion molecule 1)

Set: benign paroxysmal positional nystagmus
